Organism: Macaca mulatta
Source: Gene Ontology annotations
Aspect: molecular function
Evidence codes: IBA biological aspect of ancestor; IEA electronic annotation

Genes annotated directly (3):
- AK2: enables, IEA
- AK3: enables, IEA; IBA
- AK4: enables, IEA

GO term: nucleoside triphosphate adenylate kinase activity
Catalysis of the reaction: nucleoside triphosphate + AMP = nucleoside diphosphate + ADP.
Identifier: GO:0046899
Synonyms: nucleoside triphosphate-adenosine monophosphate transphosphorylase activity; nucleoside-triphosphate-adenylate kinase activity
Parent terms: is a phosphotransferase activity, phosphate group as acceptor; is a nucleobase-containing compound kinase activity
